# Fracture of pelvis

Organism: Homo sapiens
Source: Enrichr library PheWeb 2019
Set type: genes mapped to variants associated with a trait
Resource: http://pheweb.sph.umich.edu/

Genes (31):
- LRRC4C (leucine rich repeat containing 4C)
- PRR5-ARHGAP8 (PRR5-ARHGAP8 readthrough)
- BSPRY (B-box and SPRY domain containing)
- OAS3 (2'-5'-oligoadenylate synthetase 3)
- EHMT1 (euchromatic histone lysine methyltransferase 1)
- MKLN1 (muskelin 1)
- PASK (PAS domain containing serine/threonine kinase)
- GFPT2 (glutamine--fructose-6-phosphate transaminase 2)
- RGS12 (regulator of G protein signaling 12)
- OR2B11 (olfactory receptor family 2 subfamily B member 11)
- PDE7B (phosphodiesterase 7B)
- ZMAT4 (zinc finger matrin-type 4)
- PDE9A (phosphodiesterase 9A)
- ART5 (ADP-ribosyltransferase 5)
- GCSAML (germinal center associated signaling and motility like)
- TAPBPL (TAP binding protein like)
- ARHGAP8 (Rho GTPase activating protein 8)
- DUSP6 (dual specificity phosphatase 6)
- OAS2 (2'-5'-oligoadenylate synthetase 2)
- ACTC1 (actin alpha cardiac muscle 1)
- MBNL2 (muscleblind like splicing regulator 2)
- RND1 (Rho family GTPase 1)
- RNF182 (ring finger protein 182)
- NSG2 (neuronal vesicle trafficking associated 2)
- TIAM1 (TIAM Rac1 associated GEF 1)
- VAMP1 (vesicle associated membrane protein 1)
- RFX6 (regulatory factor X6)
- RNF183 (ring finger protein 183)
- WDR31 (WD repeat domain 31)
- FAM20C (FAM20C golgi associated secretory pathway kinase)
- ASTN2 (astrotactin 2)
